Transcription factor: DMBX1 (diencephalon/mesencephalon homeobox 1)
Species: Homo sapiens
Database: ChEA3 tissue library, liver
Content: genes co-expressed with the factor in samples of this tissue

Co-expressed genes (300):
LTB, KLK14, SPNS2, ZP3, CABP7, ARHGEF4, WNT9A, MUC20, LRRC15, PRSS22, SPRR1A, IGFL1, C6orf15, MT4, ESYT3, TMPRSS13, SCGB1D1, MUCL3, ST14, ATP2C2, PAX7, KRTAP9-8, ANXA11, KRTAP4-3, KLK12,
KRTAP9-3, CELA3A, TNNT2, PADI6, JAG2, LFNG, SLC60A1, CTC-518B2.8, MGAT5, SPRR4, SFN, ITGA6, NGB, LARGE2, PRSS29P, CTD-2105E13.6, ZBED10P, RASAL1, KLK5, B3GNT3, SLC12A7, LAMB3, EEIG1, SLC28A3, UBE2H,
MACC1, CRHR1, KRTAP9-9, KLK9, SIM2, SECTM1, HES5, NRARP, GRB7, TFAMP1, WFS1, SFTPA2, DUSP4, MUC20P1, WNT10A, DMPK, FGFBP1, RNF39, PGLYRP3, KRTAP9-4, NHSL3, IL2RA, DDR1, MAPK13, ATP6V1C2,
CHST3, ZP1, QSOX1, TPRN, TMPRSS11E, BCL9L, ADGRG1, VDR, CYSRT1, SCN5A, KRTAP9-2, DRC10, ANKRD2, SAPCD2, HLA-B, FGD6, BCL2L1, RP11-1023L17.2, RP11-706C16.13, MUC4, TGFB3, CRCT1, SOX2, S100A2, OR10H1,
LRRC61, PRSS2, RP11-465B22.3, SLURP1, AGRN, LRWD1, TCF3, NECTIN1, FSTL3, CSF1, PLAU, MICALL2, ADAM15, RP11-1223D19.6, SPTSSB, HLA-A, B4GALT1, ELFN2, TRPV3, AC006262.11, BMP8B, RNF225, HTR3C, PMEPA1, CD2AP,
PLEKHM1, AC069513.1, JUP, TTLL10, TTC9, TUBB8P11, BMP8A, FTH1, LHFPL7, ITPR3, ATP13A2, KRTAP1-5, SGPL1, WNT7B, ITGB8, ZBBX, FOXJ1, DUSP7, RPTN, PALD1, DOK7, TTC29, PCDH1, BMP3, DEFB103A,
USP54, IFNL3, RAB19, DAB2IP, ADA, ID3, PLXNA1, ARB2BP, IL23A, TNFRSF18, ADAM21P1, UNC5B, CFTR, LCE6A, RP11-157L3.10, PTHLH, CIMIP1, DEFB103B, KLK10, MARK2, ZSWIM4, KRTAP1-3, KRTAP9-7, KCNA10, TSPAN14,
SPRR1B, LLGL2, BICDL2, CEP170B, SLC30A2, VOPP1, BARX2, GRIN1, TMEM132A, ADAM11, CACNB3, RP11-1223D19.5, RASSF9, NEK11, IFNL2, EVPL, ADCK2, SPRR2A, PLEKHG3, AC103563.7, EHF, CUZD1, GLIS2, CCND1, PRSS23,
REPIN1, TSPAN15, SLC45A4, PLA2G4F, TGFA, TOR4A, MMP11, NPTXR, SUSD6, RAB11FIP1, PTPN20CP, WDR38, ZPLD1, PIP4K2C, CLDN4, WWC1, KIAA1191, KRT8, CCSER2, STX19, SEL1L3, ITGA3, ABC13-47488600E17.1, AVPR1B, KPRP,
LCE3D, CLSTN1, TGFBRAP1, CDH24, HLA-C, EPHX3, MELTF, GULP1, UPK3B, SCTR, RP11-179G8.1, CELP, C7orf57, UPF1, FAM167A, PRSS1, MAL, CRACDL, INF2, C2CD4C, ASPRV1, RNF223, AC074338.5, BOLA2P3, CYLC1,
LRRN1, AP000322.53, CH507-396I9.3, RP11-796L2.1, PHLDB1, OR4C6, KREMEN2, FOXC1, RP11-178C3.7, CROCCP5, TINAGL1, AQP1, TBC1D3P1, SLC9A2, IL22RA2, GHITM, CDC42BPG, TMC6, ANKRD65, SLC67A2, FAM89B, NCDN, PSAP, PEDS1, CYB561,
CDCP1, COX6B2, MECOM, CCDC40, STOML3, GPR87, TNFAIP2, LAD1, BAIAP2L1, CTRB1, PACSIN1, WWTR1, INAVA, KCNS1, CTNND1, BCL2L11, RHBDF1, DNAJC5, EFNA3, KRT18, GPRC5B, FAM166AP3, KRT7, SYNGR2, PADI1
